Organism: Mus musculus
Source: miEAA, miRWalk Pathways mature

microRNAs (33):
mmu-miR-541-5p mmu-miR-34b-5p mmu-miR-9-5p mmu-mir-137 mmu-miR-136-5p mmu-miR-301b-3p mmu-let-7b-5p mmu-miR-26a-5p mmu-miR-181a-5p mmu-miR-142a-3p mmu-miR-145a-5p mmu-miR-1a-3p mmu-miR-30e-5p mmu-miR-155-5p mmu-miR-19b-3p mmu-miR-340-5p mmu-miR-451a mmu-miR-324-3p mmu-miR-24-3p mmu-miR-223-3p mmu-miR-15a-5p mmu-miR-133a-5p mmu-miR-124-3p mmu-miR-362-5p mmu-miR-7b-5p
mmu-miR-425-5p mmu-miR-134-5p mmu-miR-133a-3p mmu-miR-297a-5p mmu-miR-143-3p mmu-miR-149-5p mmu-miR-17-5p mmu-miR-190a-5p

microRNA set: WP232 G Protein Signaling Pathways
